Organism: Caenorhabditis elegans
Source: GTRD 18.06 (part 1 of 2)
Method: at least one ChIP-seq meta-cluster of the factor in the promoter, -1000 to +100 bp from the transcription start site

Bound genes (4373):
enpl-1, F58F12.1, K02C4.7, 21ur-8870, mir-8196.2, ins-35, rheb-1, linc-35, rsl-24D1, ddx-19, taf-4, rsp-2, Y7A9D.62, sec-5, ZK622.4, ags-3, W09C5.12, gphr-1, attf-3, 21ur-13616, F02D10.11, ran-3, col-167, cccp-1, Y54G2A.26,
21ur-13318, emr-1, B0464.9, F01G12.9, use-1, gst-31, pals-31, C25F6.10, F07A11.15, T01B4.7, hsp-16.2, pde-12, C33A12.4, Y41E3.1, K07A1.t1, ZK484.6, Y55D9A.2, pold-1, tos-1, vps-2, F13A7.14, let-391, ubl-5, C40H1.11, plag-15,
exos-9, mir-354, ears-2, snf-11, smy-2, rps-19, spo-11, T10B10.4, W04D2.4, W09C5.1, C52G5.t1, Y37A1B.332, C55A6.1, T20B12.3, rbpl-1, lpd-2, 21ur-10710, C26F1.14, 21ur-356, cdk-9, ugtp-1, gly-9, C46F11.6, tdo-2, F13D11.22,
Y47D3A.32, uba-2, T06G6.15, 21ur-3792, rpl-8, ani-1, 21ur-8108, lin-14, Y71A12B.30, 21ur-5, T07A9.15, Y41C4A.9, chaf-2, B0303.7, C14B1.2, T02E1.2, fbxa-141, 21ur-8258, T25E4.t1, nhx-4, T14G8.3, F58A4.6, ncs-2, T19B4.9, ZK484.10,
F23H11.5, F13D11.13, ctf-4, F12A10.1, ttc-36, F14B4.t1, F19C6.2, exos-8, F12F6.17, cdd-1, sluh-7, sac-2, D2021.5, 21ur-7158, T03G6.t1, his-59, C34F6.7, smo-1, mut-15, T28B4.14, mtm-5, T18D3.t1, F40F8.1, dhhc-9, ubc-12,
mcm-4, sdha-1, F07E5.5, 21ur-1694, fust-1, dscc-1, citk-2, ttr-47, ZK265.10, F35H8.t1, lig-4, C16B8.t3, uvs-1, sma-2, K02A11.7, F58A6.2, dcp-66, C48B6.13, toca-1, ZK6.8, M117.12, aqp-2, smap-1, 21ur-1984, C09B7.2,
agef-1, soc-2, fbxb-88, C04A11.2, pho-11, C33G3.12, mir-253, ppk-3, C36B1.16, F15A8.18, nduf-2.2, rps-15A, picd-1, rrf-2, mcp-1, nhr-112, F48A11.4, ZK792.10, rabr-1, ubxn-2, pir-1, B0507.3, K04G7.1, F40B5.2, C44C1.1,
irld-11, C39F7.5, praf-3, nhr-47, rpl-21, rbm-28, R11.t3, eif-2beta, T10B11.6, 21ur-1261, phka-1, rpl-24, unc-26, K03B8.t1, lgc-25, B0511.17, K08B5.4, atgp-2, C09H10.13, tyr-1, T06E4.16, F22E5.6, gtbp-1, 21ur-10890, ddo-2,
21ur-9141, CC8.2, 21ur-3045, ttx-7, Y62H9A.1, K07E3.1, ZK673.2, C16H3.t1, F13A7.12, pat-10, piit-1, T28C12.8, 21ur-8796, K11H12.t1, nhr-252, bath-40, ZK829.7, 21ur-11384, K02A4.3, 21ur-12120, 21ur-10338, C08H9.16, T14B4.3, R04F11.5, snu-66,
kin-3, flap-1, unc-14, Y37A1B.334, K12G11.12, Y7A9D.66, sdz-35, cdk-11.2, K05C4.2, gbb-2, ska-3, ZK287.11, ppm-1.H, T28B11.18, F52E10.8, adbp-2, 21ur-5026, F35F10.1, K08E4.8, 21ur-2635, spd-1, K08C7.10, Y82E9BR.3, sld-2, 21ur-15048,
usp-39, cnb-1, rbc-1, M163.19, C49A1.10, 21ur-14151, 21ur-9521, R10E11.10, lec-2, C18H7.16, rtfo-1, rps-14, 21ur-1139, C35B8.3, Y7A9D.t3, F09B9.7, ZK858.6, F14H8.t1, Y81G3A.1, rig-1, clec-115, T28A11.16, unc-60, hat-1, 21ur-12264,
Y41D4A.6, pghm-1, hacl-1, 21ur-12086, kat-1, uncp-18, nspf-1, aipl-1, gstk-2, Y69A2AR.38, R04D3.t3, Y73B6BL.282, micu-3, 21ur-4427, sod-4, alg-5, mir-2207, hint-3, vab-10, F31E3.10, C29F7.t3, F49E2.t1, plrg-1, srp-6, F56H11.11,
F02E9.5, arx-7, 21ur-2376, F42G4.9, F49H12.10, 21ur-10208, his-62, smc-4, htz-1, ZK353.12, ins-39, srpr-1.2, nol-10, mrpl-12, algn-6, srh-2, F27D4.7, ekl-6, C24D10.4, C28G1.2, mgrn-1, T04C10.9, F28H6.t5, E01G4.7, ima-1,
hmg-20, R151.11, B0334.17, C03A3.8, ubr-4, Y38F2AR.14, F53E10.1, T19C3.11, unc-40, F21F12.2, cyn-3, W03A5.2, grd-3, lnp-1, rpl-34, amx-3, ncs-4, pmt-2, F48G7.10, 21ur-11529, C29F7.t2, M163.15, 21ur-12496, Y38A10A.8, hsp-90,
nhr-228, F14B4.t2, R12C12.13, dpy-31, dnj-7, C18C4.17, T07E3.4, B0524.6, T22C1.1, H08J11.13, Y49E10.16, F43C9.t1, glam-1, fau-1, T19E7.25, fkb-1, T19C4.16, lpd-6, F48F7.5, 21ur-4109, Y32B12B.4, F47F6.15, Y48A6B.3, E01B7.2, bcat-1,
nsun-5, mask-1, 21ur-5825, xbp-1, K02D10.3, F10E9.1, best-1, ttc-37, madf-9, pash-1, R07E4.5, nol-56, clc-27, Y61A9LA.10, ndc-80, gst-9, col-2, 21ur-4820, C31E10.6, 21ur-6618, 21ur-12705, F02D10.14, dot-1.1, E03H4.9, ZK652.15,
T10B5.13, rde-12, K02F2.11, Y69H2.15, isy-1, F10E9.23, 21ur-7318, nra-2, immp-1, jhdm-1, K07C10.5, W09D6.t2, ZK686.2, atfs-1, mrp-2, dur-1, F20D12.12, T27E9.2, nrd-1, pdhk-2, ets-6, ZK154.5, hsp-1, T23F6.3, Y38A10A.10,
tsp-12, ceh-20, T23G11.12, rpb-7, pfd-1, glb-19, K10B3.5, Y55F3BR.16, F31D4.2, rtcb-1, prp-18, F13D12.10, col-38, ctsa-1.1, B0464.6, Y24D9A.10, T23F11.10, mig-38, rod-1, T06E4.17, cye-1, F40F11.6, unc-23, 21ur-10547, trm-1,
F22F1.3, B0222.10, wve-1, ciao-1, mrpr-1, zip-9, ugt-49, 21ur-138, Y67A10A.14, cars-2, pcrg-1, C56A3.5, sec-24.1, F29A7.6, tomm-7, rack-1, R31.6, F54E4.14, D1046.10, W06A7.10, mir-1831, ubc-25, rab-1, rpn-5, trap-1,
C07D8.6, melo-1, F12F6.11, F44E2.8, islo-1, C09B8.4, duo-3, T11G6.5, F07A11.10, nhr-94, 21ur-12798, C34G6.13, spr-1, F45E4.6, ZK697.16, hpo-18, T10B10.13, prp-8, ife-2, hmg-1.2, lsm-5, dnc-2, swsn-6, Y18D10A.4, ipgm-1,
rmh-2, cul-3, Y71F9AM.7, 21ur-13550, dhs-21, unc-69, ZK563.t1, C16D9.12, Y104H12A.t1, nol-53, 21ur-4553, T06H11.17, coq-5, T04C12.21, mix-1, npp-10, F02E11.7, tiar-2, C37A2.t1, cpr-4, T08B2.13, bud-31, Y58A7A.3, Y5F2A.3, 21ur-15409,
pkc-3, F45D3.9, nhr-12, eor-1, F12D9.t3, F29G9.10, K04F10.7, vhp-1, C09G5.7, hip-1, ubq-1, mics-1, K11E4.t3, dna-2, rsr-1, F53B2.8, nep-26, dlst-1, F55G7.6, irld-6, ucr-2.2, K02C4.2, tnt-2, F40F4.7, gst-20,
dct-15, ZC190.14, dif-1, 21ur-2888, T13H5.1, 21ur-6661, him-17, F08G5.3, C18A3.14, hda-11, R03G8.4, K06A9.2, Y49E10.34, rpl-38, hpo-40, znf-706, W02H5.11, epg-4, C07A4.4, sax-1, 21ur-11187, lig-1, F49D11.12, nucb-1, ess-2,
21ur-3019, 21ur-5744, arx-5, Y57G11C.1135, F40F9.14, ttr-45, teg-1, B0285.16, cor-1, W07G1.21, F37A4.10, daf-1, srh-267, pqn-20, npp-6, cdk-7, smr-1, F47G4.9, ric-19, pap-1, dhs-1, gst-42, sel-9, cpr-3, T28B11.1,
gld-2, R09B5.11, mars-1, san-1, F54D5.22, tag-124, 21ur-10803, Y41C4A.11, csc-1, Y105C5B.t4, F09E5.9, sek-3, ugt-12, T24H7.6, cpf-2, gad-1, acs-16, spe-17, T04A8.8, mtg-1, scc-1, T24B8.7, Y48A6C.4, hlb-1, npp-18,
nhr-40, 21ur-2674, F30A10.9, gex-4, 21ur-11069, fbxc-36, H08J11.t3, bigr-1, K07E8.7, 21ur-13371, T09B4.t2, Y75B8A.23, try-5, C07A9.14, T09B4.3, tex-2, kbp-5, F14D12.11, F07A11.9, T03G11.17, D1046.t1, B0222.1, mpz-5, daf-31, spig-16,
cap-1, ZK678.11, C24A3.13, H35B03.2, T19E7.26, 21ur-11151, snb-1, tag-65, F07F6.2, alh-1, F12F6.13, K08B12.6, C37H5.5, arrd-21, 21ur-9021, F52H2.14, F26F2.7, thoc-5, H36L18.5, 21ur-3962, srz-62, pqn-21, C34D1.4, mcm-3AP, taf-3,
manf-1, T26A8.6, bre-4, pqn-41, C41C4.9, Y38E10A.24, 21ur-10524, nhr-256, nmat-2, rps-12, pmlr-1, dhhc-7, F22E5.13, C07A9.9, sftd-3, F56G4.6, Y39A3CL.7, gsox-1, asna-2, gbf-1, K02B12.t1, B0457.2, F40A3.6, AH9.7, taf-10,
exos-4.1, LLC1.120, 21ur-14736, gex-3, gst-27, C07H6.2, F31F7.5, W02B3.3, pigm-1, ceh-13, Y54G2A.73, unc-42, 21ur-15028, T07D4.5, Y53F4B.11, F02H6.72, Y53G8AM.8, F26F4.8, eef-1B.2, Y37D8A.2, 21ur-8889, B0546.4, F44E7.9, slt-1, arrd-22,
F38A6.8, ced-5, C35E7.6, algn-5, elo-1, F32A6.t1, cdc-73, lfor-2, F52C12.2, F26F12.11, stip-1, F14F7.6, maph-9, madd-3, 21ur-13467, C17H12.31, 21ur-6674, srh-10, fbxb-85, F13H8.2, Y39E4B.6, F27D4.4, upb-1, Y44A6C.1, ZK617.18,
21ur-13, F44E5.5, 21ur-2796, clic-1, hlh-1, his-5, Y116A8C.9, K02B9.6, plin-1, npp-19, T28B4.t1, C47G2.6, T14F9.13, C28G1.9, selt-1.1, dod-21, ZK688.5, C17C3.1, C18E9.5, mrps-7, abhd-11.2, T19B4.8, Y59E9AL.36, C38C3.4, rpl-35,
rbg-1, ugt-58, mrpl-17, K02F3.2, linc-143, rpt-4, C48C5.6, Y69E1A.5, dhhc-14, eif-2Bbeta, linc-84, F17E5.2, oac-33, ubc-18, haf-3, eaf-1, C01C4.3, rpn-3, F09E5.10, K07D4.2, B0361.9, 21ur-270, rsa-1, 21ur-5470, C02F5.12,
gpc-1, Y51H7C.7, tag-281, R74.7, Y41E3.7, 21ur-14027, cox-6B, W08G11.6, coh-1, twk-13, F26E4.16, vps-33.1, wbp-4, rpb-11, sls-2.4, W03C9.11, mff-2, erh-1, rpn-12, W02F12.11, unc-76, F58H1.3, 21ur-941, F42C5.16, Y71G12B.44,
ile-2, C06G1.t1, F15B9.14, mrpl-9, serp-1.1, C18B12.4, rab-5, sna-3, 21ur-13723, H14E04.2, lsy-2, C17H12.10, EGAP4.1, F55G7.t2, eat-16, R03E1.t1, Y40C5A.16, cup-16, F08G5.18, 21ur-7143, nxf-1, ndub-8, F25G6.9, Y106G6D.5, ttll-11,
cyp-33C8, B0361.11, sacm-1L, shc-1, 21ur-11431, spc-1, F54C9.14, C44C11.5, 21ur-12859, Y82E9BR.27, gln-3, C34F6.18, Y53F4B.48, F07H5.5, set-4, T27A3.12, cpz-1, ash-2, ZK265.11, C01G6.13, ptp-2, penr-1, F49D11.13, F35D11.4, Y110A7A.24,
reps-1, W06H8.12, syx-5, nlp-24, dyn-1, grsp-3, F37H8.5, F29A7.3, txt-13, K08B5.t1, T10E9.8, mir-4936, F38G1.t2, C17H12.2, gta-1, srv-15, gpa-1, F58B4.9, 21ur-12756, glit-1, flwr-1, F17C8.3, T03F7.10, Y41C4A.24, K08F4.14,
mrpl-37, ppm-1.G, efl-1, C33A12.3, rpl-4, 21ur-5108, F28F8.12, ZK816.3, 21ur-2716, 21ur-10433, col-147, C01G10.7, F47B7.10, phm-2, frm-10, F13D11.17, C16C8.t1, 21ur-13576, mys-1, Y106G6H.16, K07A1.19, ptp-3, C45B2.13, F28F8.t3, bli-6,
T06G6.13, Y37E3.29, C29A12.1, F42D1.11, F42A9.18, C37H5.13, brc-1, daf-10, B0035.15, F46G11.14, cmk-1, rft-2, F26F12.15, tgs-1, tbc-18, mtm-9, aha-1, Y82E9BR.19, F09F7.6, pmt-1, mir-90, cmtr-2, aly-2, spp-10, F39C12.1,
rnf-121, F38B7.3, pmk-2, 21ur-13817, icln-1, ZC412.12, icd-1, F36H1.13, mir-5551, T26C11.4, fbxc-29, C38C6.9, agl-1, F29B9.11, Y111B2A.25, C06A12.18, tin-9.2, 21ur-3341, chst-1, K08H10.16, mob-3, E03H4.8, C46H11.6, 21ur-8802, hda-1,
cyp-13A5, 21ur-15670, lpd-9, linc-118, cec-5, eif-3.E, B0041.8, nhr-254, polh-1, T23G4.2, tns-1, 21ur-5899, C17C3.23, 21ur-206, exc-5, 21ur-573, 21ur-11680, C11E4.8, C13G3.8, ZK643.5, orc-1, F10E9.4, cfim-1, ska-1, H06I04.9,
21ur-12499, arrd-20, F45H7.11, 21ur-2072, 21ur-8662, iff-2, R13A5.7, M03B6.1, F20G2.2, egl-30, C50F2.4, W04D2.10, F58G1.11, rab-18, nhr-152, Y39B6A.3, T13F2.6, ubh-4, chin-1, mir-5549, F09E5.11, Y77E11A.7, Y45G5AM.11, H36N01.1, 21ur-10044,
smc-3, 21ur-434, F54D11.4, 21ur-11937, H41C03.3, ceh-39, W06B11.7, tram-1, T01C8.2, Y67H2A.2, 21ur-13256, tag-30, C14A11.5, F54B11.5, aakg-5, dhhc-4, 21ur-5867, mir-8196.1, irg-2, mes-2, npp-23, F09E5.22, nrde-2, tag-18, C26C6.12,
R151.1, Y74C9A.6, F54E7.10, F14H8.8, C16D9.10, dpsm-1, npp-22, Y67D8C.16, Y53F4B.9, F55C10.8, 21ur-8961, decr-1.1, myrf-1, atf-4, F37A8.1, sel-10, sls-2.6, abi-1, coa-4, nhr-178, 21ur-12468, T08G5.11, F29C4.12, micu-1, cav-2,
linc-73, T08B2.t1, czw-1, frpr-14, pcf-11, rpl-26, pinn-1, ntl-2.1, sec-61.G, C24D10.6, cogc-2, C39F7.7, Y97E10C.1, mfsd-13.1, efhd-1, erm-1, smg-8, C02B4.3, copb-2, Y55B1AR.2, mlc-2, ant-1.1, cct-2, cct-6, C51F7.3,
R04E5.17, tag-294, sti-1, F26F4.9, txdc-9, F22B3.16, F33C8.9, his-60, B0350.73, 21ur-14129, sur-2, pbs-4, 21ur-1357, adm-4, 21ur-15640, rpb-3, T04C12.16, arid-1, F39G3.3, rars-1, C16H3.3, 21ur-13577, ZC477.15, F53E4.1, nhr-58,
F15G9.t1, W09D6.t1, crh-2, 21ur-3824, rsp-7, odr-4, twk-43, tag-342, prp-31, spas-1, F20D1.15, 21ur-2237, ufd-2, twk-10, tag-77, T01C3.2, acdh-9, pfkb-1.1, cpz-2, panl-3, paf-2, Y53F4B.54, Y34D9A.3, dsh-2, F22E12.10,
F36A2.9, 21ur-4186, 21ur-13889, mrck-1, F31B12.3, R11.t2, M18.12, nuo-1, Y37E11AM.2, 21ur-6651, F38H4.16, 21ur-11480, nssp-65, K09E9.4, C06A1.4, rcor-1, F08G12.3, ilkp-1, act-1, F46G11.t2, F57F5.7, sftb-2, zipt-11, F02D10.t2, sin-3,
T10B5.4, gda-1, tent-5, F56C9.10, cest-5.1, F38H4.15, dcaf-13, F11C1.13, T28B11.17, smy-4, rme-4, F25E5.8, C18B2.4, rpa-2, scpl-3, F25H5.9, zip-2, pak-2, C42D8.14, W07G1.20, R05D7.2, ceh-92, C48C5.8, dus-2, C14F11.26,
ubr-5, spr-2, F13D11.9, wwp-1, 21ur-11689, K01D12.18, ave-1, C11D2.4, hil-3, E02D9.1, nhr-237, 21ur-9987, umps-1, C05D2.16, trm-2A, C34D10.1, T15B7.15, 21ur-11143, Y51H7BR.t1, cyn-10, ckb-4, C07H6.9, F02E9.3, cnp-3, anr-43,
cpna-5, K08B5.t2, rpl-14, rpl-18, K11G12.6, bir-2, F44E7.17, 21ur-3147, K07D4.1, jun-1, ncx-6, ppm-1.A, noca-1, C52E4.8, T27D1.4, Y26E6A.2, drap-1, rtw-6, linc-78, his-67, pas-1, 21ur-13202, grk-1, F17C11.12, H35N09.4,
Y59H11AR.6, lmd-3, mtrf-1L, imb-2, xpa-1, pqn-51, gmeb-1, Y7A9D.63, mlc-5, gmps-1, F53G12.16, akap-1, rga-1, 21ur-15024, 21ur-12272, 21ur-5035, R151.12, M01F1.9, sls-2.14, Y111B2A.33, ZC247.2, C37A2.8, acs-19, 21ur-5231, mel-32,
air-2, 21ur-13808, 21ur-3758, T06F4.5, dnj-10, ech-6, F11C1.1, unc-36, lcmt-1, Y69E1A.11, Y105C5B.9, B0250.15, abcf-2, F44E2.9, C29F5.11, Y53F4B.36, F43G6.8, W10G11.t2, F08F3.8, xbx-3, F39B2.3, C17H12.35, dod-3, npp-1, C34B4.3,
natc-1, paa-1, rpl-36A, Y66D12A.10, sbt-1, rsp-8, 21ur-11261, K10B2.4, F43H9.4, efr-3, ZK622.t1, 21ur-8587, sec-3, T04C12.8, erfa-3, W08E3.4, ruvb-1, ZC13.11, C37H5.16, R160.11, F56F11.2, ZK1321.5, F10C1.t1, W03F8.4, M02F4.12,
D2030.2, mdf-2, C47G2.3, M117.11, C34B7.1, T22E5.10, mppb-1, C25A1.15, C46C11.5, mcm-7, ZK994.t2, tba-2, D1081.15, 21ur-6294, tag-52, C37C3.16, his-61, set-2, eif-2Bgamma, sec-16A.2, cyp-33C7, lev-9, Y43D4A.t2, rpl-39, F55A11.1,
F36D3.1, acin-1, Y62F5A.12, dnc-3, mec-6, abcf-3, cdl-1, F44E5.14, 21ur-13979, vps-72, F42H10.2, ZK524.4, rpb-5, uaf-2, rsp-1, hst-6, cls-3, 21ur-10732, Y57G11C.3, sls-2.8, rab-3, zzz-1, cgh-1, tag-267, cct-8,
ZK994.7, F59C6.16, F49H12.4, T05A6.10, aco-2, cpr-9, snpc-3.4, let-716, ZK154.4, 21ur-12729, ZK822.t1, Y57E12AL.1, C45B11.9, sams-3, C27F2.9, nas-10, ddx-15, C56C10.15, Y55F3BR.1, C06B8.t3, 21ur-7541, klp-18, C41G11.20, stl-1, vha-13,
aakg-3, F36F2.1, 21ur-13135, C26E1.7, zak-1, adh-1, rab-11.1, acl-6, W08E12.7, C53C7.t2, 21ur-9766, Y54G2A.68, cept-2, F16B12.6, hmg-4, 21ur-15445, 21ur-11363, rps-21, C06A6.14, F33H2.3, klp-19, trpp-10, Y116A8C.50, R07B1.20, linc-2,
21ur-2244, sma-10, aars-1, rps-10, sds-22, Y50D4A.4, K08C7.6, txt-14, T10B10.14, 21ur-8844, Y46E12BL.2, VF15C11L.1, hel-1, B0272.3, 21ur-6138, rgef-1, F54C9.16, F09C8.2, B0250.19, zipt-1, F17A2.t1, Y39B6A.70, sucl-1, sre-23, 21ur-13331,
abu-13, klp-13, pri-1, lido-7, linc-33, sna-2, taf-6.2, pud-3, str-176, C24H11.13, edc-4, gcn-2, F26F12.3, arrd-19, pcaf-1, eea-1, slc-36.1, unc-50, tpp-2, dohh-1, 21ur-1867, T26E3.4, K09G1.1, F09E5.3, 21ur-12794,
daf-16, Y76A2B.10, nhr-105, F18E3.13, dpy-26, cup-2, smc-6, idh-2, hyl-2, unc-115, F01D5.12, C06B3.6, 21ur-9015, C42D4.18, F54H12.9, gsr-1, akt-2, Y51H4A.939, B0410.3, yju-2, F58A3.6, fdx-2, F09E5.8, bra-2, mre-11,
F41A4.t1, plp-2, H27M09.7, F16B12.4, F17C11.21, nep-25, C34E10.10, lntl-1, mir-64, jmjd-4, rde-3, C02B10.4, nse-4, C01H6.3, idhb-1, C28G1.t1, cept-1, C16A3.14, daf-15, ced-7, Y39A1A.22, F20D6.10, T04A8.17, lin-7, din-1,
skpt-1, T16G1.18, 21ur-14806, nrsn-1, ZC410.9, F54F2.13, linc-81, C34C12.8, K03B8.18, K01A6.20, C14F11.t1, osta-1, aat-3, urm-1, H38K22.8, C06B3.7, H06I04.11, M163.13, taf-11.3, C47D12.2, F58G1.12, F44B9.11, R12C12.8, mir-795, rsp-3,
Y87G2A.25, T25B6.10, F46H5.4, snf-6, rps-18, spe-39, T09B4.21, F25B4.16, C26D10.3, D1007.22, nrde-4, rps-7, ZK54.3, F47B7.12, pcmd-1, K02C4.8, F54C4.4, F56H11.9, 21ur-11559, F28A12.9, 21ur-5873, Y41E3.8, 21ur-5535, F57G12.1, F18C5.13,
ama-1, dagl-2, F59B1.8, 21ur-11836, hpo-8, dpy-30, W03G11.t1, rps-13, C41C4.15, mdt-1.2, Y54G11A.17, R11B5.3, D1086.8, ccdc-12, piga-1, gfi-2, smu-2, W04C9.2, F34H10.6, sod-1, mrps-24, 21ur-7825, cnt-1, gly-13, F59C12.11,
C42D4.17, Y49F6B.8, C26D10.4, C54C6.9, unc-120, F55F3.8, hach-1, T20F7.1, cyk-4, cars-1, pqn-62, wdr-5.3, cdc-14, K11H3.9, M01E5.4, efa-6, gpx-5, F10E9.7, hrpu-2, atf-7, 21ur-14312, ccz-1, ufbp-1, bath-36, 21ur-12807,
let-858, DL2.2, R106.8, tsp-21, soc-3, rpl-9, nos-3, ndx-6, T04C12.27, C14B9.t1, usp-48, C14F5.11, K03E5.6, 21ur-9402, ubql-1, 21ur-13227, 21ur-13186, Y75B8A.19, jmjd-1.2, 21ur-13027, T24H10.1, cpf-1, vha-16, rad-23, W01D2.8,
C17G10.14, rpl-22, Y69A2AR.18, B0379.1, lrk-1, rbm-39, mab-5, F40B5.6, pbrm-1, fubl-2, 21ur-13444, gldi-8, F32B4.t1, sru-7, C44B7.15, ttb-1, rpl-37A, srr-10, ubxn-1, 21ur-4180, 21ur-6681, R12C12.5, 21ur-592, arf-6, Y38E10A.t1,
F25B4.4, syp-4, F55A11.13, F21C10.10, C49F8.10, R01H5.t1, 21ur-15522, rad-54.L2, jtr-1, Y105C5B.5, slrp-1, C50B6.3, vpr-1, unc-89, sor-3, srz-10, egas-1, sls-2.9, eif-3.H, 21ur-11557, kin-1, T03F7.15, C31E10.5, vwa-8, C04F2.t1,
lst-6, rps-8, ucr-2.1, F32H2.13, fib-1, C52B9.16, F20D12.10, mir-80, madf-10, srz-97, srh-170, wshc-2, F37F2.4, F01D5.14, alh-8, T24H10.11, pvf-1, pdi-2, T03F7.8, gss-1, F38A1.8, nhl-3, F42D1.5, F32D8.12, gcy-35,
ints-11, ndab-2, clp-4, F10D7.5, cee-1, T25E4.1, K09A11.t1, cdc-48.1, ubxn-6, F41C6.13, nhr-203, C36E6.2, K09E9.9, K08F9.4, T10E9.2, rnf-1, nhr-49, ZC443.3, swsn-1, Y38F2AR.16, vps-32.1, F25H2.15, 21ur-5791, nath-10, 21ur-14704,
isw-1, arf-1, ima-2, Y48C3A.20, F59A7.8, sly-1, lgg-1, bub-3, adah-1, gyf-1, Y37A1B.331, C37H5.15, M60.6, D2005.4, R06F6.8, acdh-13, hcp-1, Y39B6A.43, rbm-25, sls-2.1, ZK1127.6, D2063.1, F13G3.7, hil-1, srbc-5,
R186.8, gfi-3, arle-14, Y92H12A.t1, W06H8.9, Y73B6BL.284, F55F10.1, C46G7.110, D1053.4, 21ur-3647, argn-1, W06H8.15, ZC477.3, clh-5, K08F11.7, C14F11.31, har-1, simr-1, pms-2, K11E4.t2, sas-5, ikb-1, C03A3.t1, sax-2, cpsf-1,
hira-1, F59E12.14, F26E4.14, 21ur-10205, vps-25, R09E10.13, pkhm-2, Y17G9B.5, abtm-1, osgn-1, 21ur-14570, rrsr-1, sup-9, srdh-1, lin-15B, pck-2, W05H9.4, figl-1, lem-3, ltd-1, T01B4.t1, R01E6.11, sym-4, 21ur-14318, cwf-19L1,
larp-5, ZK622.8, kin-29, C14A11.2, snr-3, app-1, mrps-16, F13D11.19, 21ur-1317, pqbp-1.1, Y48G8AL.19, T12A7.2, let-711, klp-11, ZK1248.21, tipn-1, pqn-80, linc-147, xnd-1, ZC412.5, F10E9.11, zip-4, mir-229, 21ur-10927, clec-126,
C32A3.7, pycr-4, K10D2.5, slmp-1, unc-37, impt-1, paqr-1, bir-1, C27C12.4, Y53C12B.1, intk-1, chup-1, top-2, nuo-2, C50F4.4, F56D5.4, F09G2.2, clec-87, DY3.12, F53C3.6, spe-46, F44E7.13, usp28, F09B9.8, metl-17,
Y15E3A.13, tag-131, T09B4.8, 21ur-2138, C26B2.7, 21ur-14718, smc-5, cyb-1, mcm-6, ndua-8, maa-1, tsn-1, cel-1, mmab-1, T07H6.t2, F56H11.10, ZK617.8, hrpu-1, K06A4.13, 21ur-4914, W06H8.5, nhr-48, F54E4.17, K02A11.10, F44E2.7,
F42G8.16, F37F2.2, mir-58.1, ppfr-1, ifg-1, WBGene00016041, gna-1, ccdc-47, T22A3.t1, phb-2, F56F4.11, eif-3.D, nhl-2, gst-5, F35C11.6, ctns-1, F28D1.13, rad-51, nhr-68, col-10, his-32, algn-10, T18D3.9, tif-1A, F25F6.t1,
rplp-2.1, lbp-9, wdr-12, F57B9.1, H11E01.2, cyp-13A8, Y15E3A.8, 21ur-14023, H08J11.t5, ego-2, Y34D9A.8, C45G9.11, C24H11.t1, F13D11.15, W02H5.17, mir-8186.2, B0035.19, ZK783.t1, tim-1, T06H11.t2, 21ur-11856, F08G5.t2, pry-1, ldp-1, C18A11.t2,
mev-1, 21ur-15339, 21ur-13675, vps-51, F55A11.11, C53B7.8, R04E5.t6, 21ur-9309, F30A10.16, rpsa-1, fars-1, E02H1.1, unc-59, F39H11.1, plc-4, T22C1.12, F42A10.5, Y43B11AR.7, F56F3.t1, 21ur-1087, C25A1.1, sre-27, H35N09.t2, tmed-1, R01E6.16,
cnk-1, pck-1, T03F7.14, Y75B8A.49, mir-392, Y59E1B.t2, T19H12.2, dap-1, cpna-3, F25F6.t2, F44E5.4, R01H2.8, K07E8.13, F53G12.12, ZK816.9, C34B4.2, lin-66, lin-38, 21ur-126, 21ur-11780, T20D4.13, K05C4.7, snr-6, Y52B11A.19, asd-2,
Y40C5A.17, hcp-6, 21ur-844, hsp-16.41, Y46G5A.18, popl-1, mir-5595, acl-2, C06A5.3, F20G2.6, K11H12.8, kynu-1, sre-41, F49D11.t1, 21ur-9650, R04E5.8, 21ur-11572, enee-1, nuaf-6, C25E10.17, F46C5.6, rsp-5, F09E5.18, mrps-28, W09G10.t2,
lin-36, C32D5.11, 21ur-14295, cwc-15, best-23, smgl-2, puf-9, nac-1, cnnm-2, 21ur-231, skih-2, eef-2, T23F2.3, mdt-6, Y69E1A.9, F40F11.3, 21ur-8209, F08G2.5, 21ur-11152, mecr-1, Y53F4B.47, orc-5, ZK783.8, 21ur-11300, spop-1,
W04B5.3, F41H10.36, ncs-3, Y38E10A.22, ntl-11, Y47D3A.14, Y48G10A.2, cyn-8, zyg-1, srlf-7, dpyd-1, strl-1, wdr-48, chk-1, zip-11, C52B9.4, C36E6.11, Y71H2B.8, tspo-1, F16F9.19, T14B1.1, mrpl-40, wshc-4, H08J11.11, T05A8.9,
T11F1.10, C52E4.14, R13H4.13, ptrn-1, 21ur-9930, 21ur-5629, wrb-1, tre-1, rabi-1, F59B10.6, Y44A6C.4, F32H2.10, dim-1, metr-1, K02B12.11, T07F10.3, R01B10.7, tmed-10, Y73F8A.5, sas-4, nhr-202, 21ur-2834, rhy-1, aqp-10, C05B10.19,
mcm-10, ZC477.4, flcn-1, ZK1290.14, srsx-18, Y51H7BR.9, usp-3, C49A9.10, ZK675.6, F26F4.14, 21ur-944, C17C3.22, fbxb-58, T10B9.11, 21ur-8832, D2024.4, gly-5, T21B4.15, Y62E10A.20, 21ur-14678, ari-1.4, vps-13D, cebp-1, F42C5.14, C01G12.12,
pph-4.1, elt-1, mcm-2, cacn-1, fipr-21, gpd-2, R04B3.t2, nhr-151, R02D3.8, ceh-23, ZC239.6, lem-4, ccar-1, dcn-1, shk-1, vps-60, F17C11.24, exc-15, D1007.3, rpl-15, T03G6.5, 21ur-3160, otub-1, emb-1, ZK1037.12,
Y75B8A.18, 21ur-4001, F55A8.6, Y65B4A.8, C47G2.4, 21ur-13033, hst-2, F56H9.2, Y39A1A.2, ZK353.10, hda-6, C25F6.12, dhhc-1, F10C1.t2, pld-1, citk-1, gut-2, K04C2.11, atp-2, C51F7.4, ZK973.8, col-185, drr-2, rnr-1, sdc-1,
snr-1, ZK899.10, egl-21, 21ur-2462, mtcu-2, Y75B12B.16, B0395.3, F35G2.3, K08H10.14, K09D9.1, Y82E9BR.t1, R04F11.t1, cdk-12, spcs-3, spk-1, rbbp-5, ech-2, H35N09.t1, C24F3.7, H08J11.t4, T28F2.2, F08G5.t3, C46C2.2, ppcd-1, pqn-87

Factor: nhr-71 (Nuclear hormone receptor family member nhr-71)
